Organism: Homo sapiens
Source: Enrichr library Rare Diseases GeneRIF ARCHS4 Predictions
Set type: genes associated with a disease
Resource: https://www.ncbi.nlm.nih.gov/gene/about-generif

Genes (200):
A2ML1, ABCA12, ACTN4, ADAM15, ADGRF4, AHNAK2, AKT1, ALOX12B, ALOXE3, ALS2CL, ANXA8, ANXA8L1, APH1A, AQP3, ARHGEF5, BACE2, BAIAP2L1, BCL9L, BICDL2, C19orf33, C1orf116, CALML3, CALML5, CAPN1, CAPNS1,
CAPNS2, CBLC, CD9, CDC42BPG, CDH1, CDH3, CDSN, CELSR1, CEP170B, CERS3, CH507-42P11.8, CLCA2, CLDN1, CLDN4, CLTB, CLUH, CNOT12, COL17A1, COL7A1, CRYBG2, CSTA, CTNND1, CWH43, DMKN, DSC2,
DSC3, DSG1, DSG3, DSP, DUOXA1, EHF, EIF4G1, ELF3, ELMO3, EPHA2, EPN3, EPPK1, EPS8L1, EPS8L2, ERF, ESRP1, ESRP2, EVPL, F11R, FAT2, FERMT1, FGFBP1, FLII, FLNB, FXYD3,
GALNT3, GIPC1, GJB2, GJB3, GJB4, GJB5, GJB6, GPR87, GRHL2, GRHL3, HOXC13, HR, HSPB1, IFFO2, IL20RB, IL36RN, IRF6, ITGA3, ITGB4, ITPKC, ITPR3, IVL, JAG2, JUP, KCTD11,
KLF5, KLK5, KLK7, KRT14, KRT15, KRT16, KRT17, KRT19, KRT5, KRT6A, KRT6B, KRT6C, KRT7, KRT75, LAD1, LAMA3, LAMA5, LAMB3, LAMC2, LSR, LY6D, LYPD3, MAP3K6, MGAT4B, MICALL1,
MINK1, MST1R, MYO5B, NCCRP1, NDRG1, NECTIN1, NECTIN4, NHSL3, NIBAN2, PERP, PGLYRP3, PGLYRP4, PKP1, PKP3, PLCH2, PLXNB2, PNLIPRP3, PPL, PPP1R13L, PROM2, PRSS22, PTHLH, PTPRF, RAB1B, RAB25,
RARG, RHCG, RHOD, RHOV, RIPK4, RPS6KA4, S100A11, S100A14, S100A16, SACK1B, SACK1G, SACK1H, SBSN, SCEL, SCRIB, SDC1, SDC4, SEMA3F, SEMA4B, SERINC2, SERPINB13, SERPINB5, SFN, SLC7A5, SLC9A1,
SNX33, SPINT1, SPRR1A, SPRR1B, SPRR2A, SPRR2D, SPRR2E, SSH3, ST14, ST6GALNAC2, STK24, TACSTD2, TGM1, TINAGL1, TMBIM1, TMEM63B, TMPRSS11D, TNS4, TP63, TRAF7, TRIM29, UPF1, WFDC5, ZDHHC5, ZNF750

Gene set: Popliteal pterygium syndrome
